Phenotype: burrowing abnormal
Species: Caenorhabditis elegans
Database: WormBase phenotype annotations
Description: Animals exhibit abnormalities in their burrowing behavior, in which animals burrow into a solid medium, such as agar, compared to control animals.
Identifier: WBPhenotype:0002559
Parent terms: is a locomotion variant
Child terms with annotated genes: burrowing assay distance abnormal (3); burrowing in response to high population density increased (2); Pluronic gel burrowing impaired (8)

Genes whose perturbation gives this phenotype (1):
- dys-1 (Dystrophin;Dystrophin-1): (allele) WBPaper00046657

Further genes annotated to more specific terms (13):
atn-1, daf-7, drp-1, dyc-1, eat-3, F32F2.4, fzo-1, npr-1, pfn-3, tln-1, uig-1, unc-95, zyx-1
